# positive regulation of intrinsic apoptotic signaling pathway

Organism: Xenopus tropicalis
Source: Gene Ontology annotations
Aspect: biological process
Evidence codes: IBA biological aspect of ancestor; IEA electronic annotation

Any process that activates or increases the frequency, rate or extent of intrinsic apoptotic signaling pathway.

Genes annotated directly (2):
- bid (BH3 interacting domain death agonist): acts upstream of or within, IEA | involved in, IBA
- styxl1 (serine/threonine/tyrosine interacting-like 1): involved in, IBA

Further genes annotated to more specific terms (3):
nck1, fbxw7, nck2

Identifier: GO:2001244
Synonyms: positive regulation of intrinsic apoptotic pathway; positive regulation of intrinsic apoptotic signalling pathway; positive regulation of mitochondrial-mediated apoptotic pathway
Parent terms: is a positive regulation of intracellular signal transduction; is a positive regulation of apoptotic signaling pathway; is a regulation of intrinsic apoptotic signaling pathway
Regulates: positively regulates intrinsic apoptotic signaling pathway
Child terms with annotated genes: positive regulation of oxidative stress-induced intrinsic apoptotic signaling pathway (1); positive regulation of endoplasmic reticulum stress-induced intrinsic apoptotic signaling pathway (2)
